PD008907
Homo sapiens, Probes & Drugs

Targets (4):
- KMT2A (lysine methyltransferase 2A): biochemical pActivity 4.4
- HBB (hemoglobin subunit beta): biochemical pActivity 5.4
- TP53 (tumor protein p53): biochemical pActivity 4.6
- MEN1 (menin 1): biochemical pActivity 4.4
